Set: leaf bud
Species: Homo sapiens
Database: Harmonizome dataset TISSUES Text-mining Tissue Protein Expression Evidence Scores
Description: A bud that develops into a leafy shoot and does not produce flowers. (BRENDA Tissue and Enzyme Source Ontology, BTO_0003668)
Set type: tissue
Association: protein-tissue associations from automated text-mining of biomedical literature
Measurement: association by text-mining

Genes (13):
- NAA15 (N-alpha-acetyltransferase 15, NatA auxiliary subunit)
- PAF1 (PAF1 component of Paf1/RNA polymerase II complex)
- HGS (hepatocyte growth factor-regulated tyrosine kinase substrate)
- PTMS (parathymosin)
- IL17A (interleukin 17A)
- PCK2 (phosphoenolpyruvate carboxykinase 2, mitochondrial)
- PCK1 (phosphoenolpyruvate carboxykinase 1)
- SOCS3 (suppressor of cytokine signaling 3)
- AHR (aryl hydrocarbon receptor)
- CAT (catalase)
- RNASEH2A (ribonuclease H2 subunit A)
- STAT3 (signal transducer and activator of transcription 3)
- MGAM (maltase-glucoamylase)
